# ZNF652 (zinc finger protein 652)

Organism: Homo sapiens
Source: ChEA3, GTEx co-expression library
Content: the 300 genes whose expression follows the factor's most closely across GTEx samples

Co-expressed genes (299):
ARHGEF37, FGFR2, TESK2, PSEN1, SLC12A2, OTX1, KIF13B, CASC3, TCHP, OR7A5, KRT23, CASZ1, AHNAK2, AGO4, STXBP3, PLPP2, ARRDC4, RNF167, IL20RA, SLC6A9, ELOVL7, FBXW4, GAN, ERBB3, SSB,
MBTD1, GOLGA1, PNPLA1, BTC, SERPINA12, C2CD4D, LAMTOR4, LAMB4, NUMA1, NDE1, SAXO6, ELOVL1, GATA3, IFFO2, WFDC5, CAMSAP3, WIPI2, BOLA3, SLC46A2, P2RX7, RMND1, CTNNBIP1, EMC1, THEM5, ALOXE3,
CLDN1, LIPM, CDC27, RNF227, BTBD16, OSBPL2, FLG2, C21orf91, SGPL1, CPEB2, SAP30BP, KPLCE, PARD3, MRPL17, ITPRID1, MDM4, CLN8, SMARCD2, TMTC2, LY6G6C, ARFGAP2, MYCL, ULBP2, COL17A1, DMKN,
KPRP, KRTDAP, ASPRV1, MSC-AS1, DGCR2, RAB40C, ABCA12, RALBP1, PSAPL1, FCHO1, PIGC, TOMM5, ACER1, BPIFC, DIP2B, CASP14, PLLP, ZBTB7B, ASCL2, KDM3A, NKPD1, DST, TGM5, NUDT15, SAFB,
RASAL2-AS1, AADACL2, OR7C1, TIMM17A, VANGL2, IST1, NEO1, ATP13A3, PLA2G2C, GPSM2, POF1B, ALOX12B, MICALL1, VPS39, CLEC2A, STS, PTGS1, TRIM62, SCO1, KDM3B, SUDS3, NIPAL4, SP2-AS1, PLA2G4F, LINC02247,
GRIP1, SUFU, TRAFD1, DSG1, LCE2B, CTDP1, PPP5C, TMEM63A, ZNF687, TNS4, LRSAM1, KLRF2, AGO1, BRD3, IL37, TMPRSS13, DEGS1, TINCR, ABHD12B, SPPL3, DSC1, LYPD6B, WDR12, GSDMA, TPTEP1,
IKZF5, MAP2K7, KRT80, POU2F3, PALM2AKAP2, ING4, KLC3, TRIM35, KCNK7, MRPL13, SEPTIN11, SH3BP2, RANBP3, KRT10, TMEM126A, HIP1R, ACVR2A, XKRX, CDSN, MTPN, NRP1, LORICRIN, GPR176, USP21, HS3ST6,
DCUN1D5, RASSF2, LCE1A, CALML5, KLK5, HELT, LCE1C, XCR1, NOP53, LONRF1, STRAP, NUDT6, RETREG3, EXPH5, TACR2, PPIL1, ZKSCAN1, MAP3K1, RNF13, LCE1B, CLASRP, FLG, TRPM1, MRPL1, RORA,
AP5Z1, DCST2, METTL25B, SNRPG, TRPV3, EEF2K, PRKRIP1, LDB1, CHD8, NUDCD1, GBE1, LCE2C, LCE6A, EPHB3, SERPINB7, PIK3IP1, TNRC6B, CHM, ATP6V1C2, ATL2, ITGB4, LRRC1, UNC93A, LTO1, SMARCC1,
CNIH1, PCDHGA4, LRP12, SACK1F, PCDHGA12, TAF1A, CSNK2A2, PTBP2, SAPCD1, GJB4, NDUFAF2, MRPL3, SLC25A32, NT5DC3, TET3, PUM2, N4BP1, CBFA2T2, TUFT1, WARS2, HSPA2, ATG2B, DLX5, SMIM30, KIZ,
MGST3, MRPL32, LCE1E, LCE5A, ADGRF2P, SPRY4, SGK3, ADCK2, RCN1, LCE1F, TMEM86A, LRP4-AS1, BROX, BRMS1L, MTHFD1L, KANSL1, PTCD2, ANKRD35, COPS7A, ERBIN, BRD1, OVOL2, RPF2, NTSR1, FAM3C,
PRPS1, TMX3, PDCD5, MARF1, PKP1, IL17RE, KCNN4, LIMK2, TFAP2A, AZI2, CLDND1, CDHR1, TGFA, TMEM45A, FAM110A, USP46-DT, WDR33, NDUFAF4, TIPRL, KRT1, ADGRF4, LCE4A, CAMK2D, WASH2P
